Cell type: Memory T(Tm) cell, Undefined
Species: Homo sapiens
Database: CellMarker 2.0
Papers: Impacts and mechanisms of alternative mRNA splicing in cancer metabolism, immune response, and therapeutics. Molecular therapy : the journal of the American Society of Gene Therapy 2021 (PMID 34793975)
Tissue: Undefined
Condition: normal

Marker genes (1):
- CD45RO: review (PMID 34793975)
